Organism: Homo sapiens
Source: DGIdb

Targets (145):
- MSH2 (mutS homolog 2): PharmGKB
- MYC (MYC proto-oncogene, bHLH transcription factor): CIViC
- WFS1 (wolframin ER transmembrane glycoprotein): PharmGKB
- ABCC4 (ATP binding cassette subfamily C member 4 (PEL blood group)): NCI, PharmGKB
- PLAU (plasminogen activator, urokinase): NCI
- CD274 (CD274 molecule): JAX-CKB
- SYNE3 (spectrin repeat containing nuclear envelope family member 3): PharmGKB
- EHMT2 (euchromatic histone lysine methyltransferase 2): DTC
- IDH1 (isocitrate dehydrogenase (NADP(+)) 1): JAX-CKB
- MDM2 (MDM2 proto-oncogene): CGI
- RB1 (RB transcriptional corepressor 1): CGI
- PTEN (phosphatase and tensin homolog): JAX-CKB, PharmGKB
- POLR1G (RNA polymerase I subunit G): PharmGKB
- BIRC7 (baculoviral IAP repeat containing 7): CIViC
- CCND1 (cyclin D1): PharmGKB
- SLC19A1 (solute carrier family 19 member 1): PharmGKB
- BIRC5 (baculoviral IAP repeat containing 5): NCI
- ALK (ALK receptor tyrosine kinase): JAX-CKB
- FANCC (FA complementation group C): CGI, CIViC
- MLLT3 (MLLT3 super elongation complex subunit): PharmGKB
- OSGEP (O-sialoglycoprotein endopeptidase): PharmGKB
- ACTL6A (actin like 6A): CIViC
- MAP3K1 (mitogen-activated protein kinase kinase kinase 1): PharmGKB
- HEXB (hexosaminidase subunit beta): NCI
- EGFR (epidermal growth factor receptor): CIViC
- CDC25C (cell division cycle 25C): NCI
- ERCC4 (ERCC excision repair 4, endonuclease catalytic subunit): CGI
- NF2 (NF2, moesin-ezrin-radixin like (MERLIN) tumor suppressor): CIViC
- BRCA1 (BRCA1 DNA repair associated): CGI, CIViC, ClearityFoundationBiomarkers, NCI
- MECP2 (methyl-CpG binding protein 2): PharmGKB
- ASS1 (argininosuccinate synthase 1): CIViC
- MUTYH (mutY DNA glycosylase): PharmGKB
- GALNT14 (polypeptide N-acetylgalactosaminyltransferase 14): PharmGKB
- CLCN6 (Cl-/H+ antiporter 6): PharmGKB
- CGA (glycoprotein hormones, alpha polypeptide): NCI
- E2F1 (E2F transcription factor 1): NCI
- RARS1 (arginyl-tRNA synthetase 1): PharmGKB
- FGFR1 (fibroblast growth factor receptor 1): JAX-CKB
- DDIT3 (DNA damage inducible transcript 3): NCI
- PPP1R13L (protein phosphatase 1 regulatory subunit 13 like): PharmGKB
- GRP (gastrin releasing peptide): NCI
- CBX1 (chromobox 1): DTC
- H2AC25 (H2A clustered histone 25): NCI
- XRCC3 (X-ray repair cross complementing 3): PharmGKB
- ALDH1A1 (aldehyde dehydrogenase 1 family member A1): DTC
- NRAS (NRAS proto-oncogene, GTPase): PharmGKB
- APEX1 (apurinic/apyrimidinic endodeoxyribonuclease 1): DTC, PharmGKB
- DRAM1 (DNA damage regulated autophagy modulator 1): NCI
- DCBLD1 (discoidin, CUB and LCCL domain containing 1): PharmGKB
- ADH1C (alcohol dehydrogenase 1C (class I), gamma polypeptide): PharmGKB
- ERCC6 (ERCC excision repair 6, chromatin remodeling factor): CGI
- PIK3CA (phosphatidylinositol-4,5-bisphosphate 3-kinase catalytic subunit alpha): CIViC, JAX-CKB, PharmGKB
- ESR1 (estrogen receptor 1): PharmGKB
- HSD17B10 (hydroxysteroid 17-beta dehydrogenase 10): DTC
- NRG1 (neuregulin 1): CIViC
- FANCA (FA complementation group A): CIViC
- NHLH1 (nescient helix-loop-helix 1): PharmGKB
- GPX5 (glutathione peroxidase 5): PharmGKB
- ATR (ATR checkpoint kinase): JAX-CKB, NCI
- FASLG (Fas ligand): PharmGKB
- IL6 (interleukin 6): CIViC
- CSNK2A3 (casein kinase 2 alpha 3): PharmGKB
- CHEK1 (checkpoint kinase 1): CIViC
- TGM2 (transglutaminase 2): NCI
- KAT2A (lysine acetyltransferase 2A): DTC
- FAS (Fas cell surface death receptor): NCI
- BAX (BCL2 associated X, apoptosis regulator): NCI
- G6PD (glucose-6-phosphate dehydrogenase): NCI
- MT1F (metallothionein 1F): NCI
- ABCC5 (ATP binding cassette subfamily C member 5): PharmGKB
- RGS4 (regulator of G protein signaling 4): DTC
- KRT20 (keratin 20): NCI
- DNMT1 (DNA methyltransferase 1): CIViC
- MYCN (MYCN proto-oncogene, bHLH transcription factor): NCI
- NFE2L2 (NFE2 like bZIP transcription factor 2): DTC
- GNAS (GNAS complex locus): CIViC
- ANPEP (alanyl aminopeptidase, membrane): NCI
- SEMA6A (semaphorin 6A): PharmGKB
- BLMH (bleomycin hydrolase): PharmGKB
- TYMS (thymidylate synthetase): NCI
- FXN (frataxin): NCI
- GABPA (GA binding protein transcription factor subunit alpha): NCI
- XIAP (X-linked inhibitor of apoptosis): NCI
- PRL (prolactin): NCI
- NTRK2 (neurotrophic receptor tyrosine kinase 2): NCI
- FGFR3 (fibroblast growth factor receptor 3): CIViC, JAX-CKB
- TPMT (thiopurine S-methyltransferase): CGI, FDA
- BCL2 (BCL2 apoptosis regulator): ClearityFoundationBiomarkers, NCI
- TP73 (tumor protein p73): NCI
- XRCC1 (X-ray repair cross complementing 1): CIViC
- MTHFD1 (methylenetetrahydrofolate dehydrogenase, cyclohydrolase and formyltetrahydrofolate synthetase 1): PharmGKB
- TP53 (tumor protein p53): CGI, CIViC, JAX-CKB, NCI
- BRCA2 (BRCA2 DNA repair associated): CGI, CIViC
- STAT1 (signal transducer and activator of transcription 1): CIViC
- MPHOSPH8 (M-phase phosphoprotein 8): DTC
- CDK12 (cyclin dependent kinase 12): JAX-CKB
- LIF (LIF interleukin 6 family cytokine): NCI
- GADD45A (growth arrest and DNA damage inducible alpha): NCI
- HSPA4 (heat shock protein family A (Hsp70) member 4): NCI
- ALOX15 (arachidonate 15-lipoxygenase): DTC
- ERCC2 (ERCC excision repair 2, TFIIH core complex helicase subunit): CGI, CIViC, NCI, OncoKB
- XRCC5 (X-ray repair cross complementing 5): NCI
- HSPA8 (heat shock protein family A (Hsp70) member 8): NCI
- ATRX (ATRX chromatin remodeler): CIViC
- ATP7B (ATPase copper transporting beta): NCI
- ATM (ATM serine/threonine kinase): CGI, JAX-CKB
- KRAS (KRas proto-oncogene, GTPase): CIViC
- RRM1 (ribonucleotide reductase catalytic subunit M1): CIViC, NCI
- AURKA (aurora kinase A): CIViC
- CASP3 (caspase 3): PharmGKB
- ERCC1 (ERCC excision repair 1, endonuclease non-catalytic subunit): CGI, CIViC, NCI
- SMARCA4 (SWI/SNF related BAF chromatin remodeling complex subunit ATPase 4): CIViC
- GSTP1 (glutathione S-transferase pi 1): CIViC, NCI
- GSTT1 (glutathione S-transferase theta 1): NCI
- ACSS2 (acyl-CoA synthetase short chain family member 2): PharmGKB
- MT1H (metallothionein 1H): NCI
- MDH2 (malate dehydrogenase 2): NCI
- CD44 (CD44 molecule (IN blood group)): CIViC
- GCLC (glutamate-cysteine ligase catalytic subunit): NCI
- GSTM4 (glutathione S-transferase mu 4): PharmGKB
- RECQL (RecQ like helicase): NCI
- MAPT (microtubule associated protein tau): DTC
- IFNG (interferon gamma): NCI
- AQP9 (aquaporin 9): NCI
- GCLM (glutamate-cysteine ligase modifier subunit): NCI
- KDM4E (lysine demethylase 4E): DTC
- TOP1 (DNA topoisomerase I): NCI
- CYBA (cytochrome b-245 alpha chain): PharmGKB
- DFFB (DNA fragmentation factor subunit beta): NCI
- TMEM43 (transmembrane protein 43): PharmGKB
- NR1I2 (nuclear receptor subfamily 1 group I member 2): PharmGKB
- UBE2I (ubiquitin conjugating enzyme E2 I): PharmGKB
- HMGB1 (high mobility group box 1): NCI
- HTR4 (5-hydroxytryptamine receptor 4): NCI
- GALNT18 (polypeptide N-acetylgalactosaminyltransferase 18): PharmGKB
- ABCC1 (ATP binding cassette subfamily C member 1 (ABCC1 blood group)): NCI
- MIR21 (microRNA 21): CIViC
- CXCR4 (C-X-C motif chemokine receptor 4): CIViC
- CDH17 (cadherin 17): NCI
- HPGD (15-hydroxyprostaglandin dehydrogenase): DTC
- TERC (telomerase RNA component): NCI
- RAF1 (Raf-1 proto-oncogene, serine/threonine kinase): PharmGKB
- PPARD (peroxisome proliferator activated receptor delta): PharmGKB
- SLC22A1 (solute carrier family 22 member 1): PharmGKB
- MGMT (O-6-methylguanine-DNA methyltransferase): NCI

Compound: CISPLATIN
